Gene list: lipemia
Species: Homo sapiens
Database: Harmonizome dataset GeneRIF Biological Term Annotations
Description: Abnormally high level of lipids in blood.. Conditions with excess LIPIDS in the blood. (Experimental Factor Ontology, EFO_0003774)
Set type: biological term
Association: gene-biological term associations from literature-supported statements describing functions of genes
Measurement: association by literature curation

Genes (8):
F3 SCARB1 CETP ICAM1 F2RL1 MTTP ABCG1 ABCA1
